# histone H3K18 deacetylase activity, NAD-dependent

Organism: Danio rerio
Source: Gene Ontology annotations
Aspect: molecular function
Evidence codes: IEA electronic annotation

Catalysis of the reaction: histone H3 N6-acetyl-L-lysine (position 18) + NAD+ + H2O = histone H3 L-lysine (position 18) + 2''-O-acetyl-ADP-D-ribose + nicotinamide. This reaction transfers an acetyl group attached to a lysine residue in H3K18 to NAD, producing nicotinamide.

Genes annotated directly (1):
- sirt7 (sirtuin 7): enables, IEA

Identifier: GO:0097372
Synonyms: NAD-dependent histone deacetylase activity (H3-K18 specific); NAD-dependent histone H3-K18 deacetylase activity; NAD-dependent histone H3K18 deacetylase activity
Parent terms: is a histone deacetylase activity, NAD-dependent; is a histone H3K deacetylase activity
